ZNF808 (zinc finger protein 808)
Homo sapiens, ChEA3 tissue library, pancreas

Content: genes co-expressed with the factor in samples of this tissue

Co-expressed genes (300):
ZNF701, ZNF841, ZNF160, ZNF417, ZNF432, MGA, ZNF525, ZNF528, CDK13, ZNF347, ZNF264, ZBTB37, ZNF765, ZNF611, ZNF460, ZNF544, ZNF124, ZNF813, ZNF440, SMG1P1, TULP4, BIRC6, ZNF586, MYO9A, ZNF816,
SENP5, H4C5, BRWD1, ZNF551, ZNF587B, SYNE1, ZNF28, XIAP, H2BC8, INPP5B, ATM, CDC42EP3P1, KANSL1L, ZNF451, ZNF587, TPM3P9, RIMBP3C, ZNF224, CEP192, H4C2, PHACTR2, HMBOX1, HERC1, ZNF766, ZNF83,
ZNF549, SMG1P5, ZNF418, ZNF850, CCDC66, KDM5A, H4C4, PARGP1, RP11-506H20.2, ZNF283, ZNF101, ZNF154, RP1-34B20.21, SLC30A4, CTD-2245F17.3, ZNF557, N4BP2L2, TTN, ZNF600, PUS7L, SLC60A2, MTR, EVI5, ELF2, UBR2,
ZNF234, SENP7, ZNF266, ZNF671, ZNF814, ZNF761, ANKRD44, SDHAP1, CTC-527H23.1, ZNF121, METTL21AP1, SLF2, AGO3, RP11-288K12.1, BCLAF3, RP11-403I13.4, IRGQ, KLHL11, OTUD7B, ZNF644, RP11-177N22.2, ZNF225, ZNF529, H2BC18, SP4,
PHF20L1, POMK, MAN1A2, PPP1R9A, ZBTB16, GABPB2, RELL1, UNC13C, SCAND2P, ZNF320, RP11-293A21.2, ERCC6L2, GANC, SMG1P3, ATG14, GAPVD1, ZFP14, RP11-15J10.8, GXYLT1P3, INO80D, UBE3A, SYNE3, LRIG2, ZNF8, TRIM38,
GFOD1, RP11-174F8.1, OMA1, ZNF439, CFLAR, RNF168, FBXW7, RP11-100G15.12, SCAF11, ANKRD36BP2, PAPOLG, CEP85L, CEP350, ZNF829, NAIP, UTRN, ZNF484, CLEC2D, EFCAB6, GK5, H2AC12, FER, ZNF431, ZNF280D, ZNF526,
USP33, CSF3R, RO60, AKAP9, PPP1R12A, HOOK3, ZNF518A, ZBTB46, WDR73, ZNF236, SPICE1, SCAI, DENND2C, AP004290.1, IGSF6, SLC35A3, ZNF426, ZNF791, ZNF621, H4C16, SPG11, SPECC1L-ADORA2A, H3C13, ZNF221, H2AC21,
CWF19L2, AKAP13, SLC25A16, ABRAXAS1, ZNF75A, IKZF3, CHN2, GMEB1, ALMS1, ZNF441, MAP3K4, ZNF394, ITSN2, H4C8, ATXN7L1, ATAD2B, H2AC7, RBM39, OR5P3, SHPRH, BAZ2B, DGKH, BPTF, RP11-252A24.2, HECW2,
ZNF543, USP15, ZNF69, ZNF133, ZNF880, SGK3, CARD8, PRAM1, VCPIP1, TAS2R13, CTD-2207O23.3, STAT2, H2AC20, ZNF250, DNAH1, CTD-2192J16.20, NLRC3, APAF1, MYO1F, H2AC8, BMP2KL, GTF2IP12, USP3, ZNF44, ZNF845,
LILRB3, H2BC10, ARHGAP5, SANBR, RESF1, BDP1, ELMOD3, NPHP3, PCF11, MDM4, CEP78, SETX, CCDC141, ATXN1, ZNF736, AL356053.1, ZMYM2, CCDC171, PDE7A, H4C11, PLB1, CCDC144CP, RP11-351O1.4, ZNF419, MLANA,
ZNF605, P2RX7, BRD10, NBAS, POU2F1, CREBRF, NMNAT1, ZNF616, PHC3, TRPM7, RGPD8, IFT172, ZNF329, CENPC, MPHOSPH9, OIT3, PDE4C, ZC3H6, LRCH3, DRC9, CARF, CLEC7A, ZNF106, ATRX, TOR1AIP2,
PHF3, RP11-848G14.5, GPATCH2L, RP11-475E11.2, ROCK1, LINC01347, VPS13A, ZNF274, DNAH14, DIS3L2, ZNF37BP, LPP, ANKAR, NOL9, SNX18P3, ZNF490, MLH3, PATJ, SPN, H3C7, DBT, RP11-574E24.3, LAX1, FRYL, RP11-1023L17.1
